PMC6841741 F3
Homo sapiens, Enrichr library PFOCR Pathways 2023

Study: PMC6841741
Set type: genes read from a pathway figure of a published paper
Resource: https://pfocr.wikipathways.org/

Genes (12):
- CSF2 (colony stimulating factor 2)
- EDDM3B (epididymal protein 3B)
- GPR135 (G protein-coupled receptor 135)
- GPR180 (G protein-coupled receptor 180)
- GPR75 (G protein-coupled receptor 75)
- HPS4 (HPS4 biogenesis of lysosomal organelles complex 3 subunit 2)
- JUN (Jun proto-oncogene, AP-1 transcription factor subunit)
- LMNA (lamin A/C)
- MAP2K4 (mitogen-activated protein kinase kinase 4)
- NUCLEOLIN (nucleolin multifunctional protein)
- PSPN (persephin)
- TNF (tumor necrosis factor)
